Organism: Mus musculus
Source: Alliance of Genome Resources disease annotations
Evidence codes: IEA electronic annotation

Associated genes (2):
- L2hgdh (L-2-hydroxyglutarate dehydrogenase): implicated via orthology, IEA based on L2HGDH (Hsa)
- Slc25a1 (solute carrier family 25 (mitochondrial carrier, citrate transporter), member 1): implicated via orthology, IEA based on SLC25A1 (Hsa)

Further genes annotated to more specific terms (3):
Idh2, D2hgdh, Idh1

Disease: 2-hydroxyglutaric aciduria
An amino acid metabolic disorder that is an autosomal recessive neurometabolic disorder characterized by the significant elevation of urinary levels of hydroxyglutaric acid causing progressive brain damage.
Identifier: DOID:0050573
Synonyms: 2-Hga; 2-hydroxyglutaricaciduria
Parent terms: is a Metabolic Brain Diseases, Inborn; is a amino acid metabolic disorder
Child terms with annotated genes: L-2-hydroxyglutaric aciduria (1); D-2-hydroxyglutaric aciduria (3); combined D-2- and L-2-hydroxyglutaric aciduria (1)
